GO term: forebrain neuron differentiation
Species: Danio rerio
Database: Gene Ontology annotations
Description: The process in which a relatively unspecialized cell acquires specialized features of a neuron that will reside in the forebrain.
Identifier: GO:0021879
Parent terms: is a central nervous system neuron differentiation; part of forebrain generation of neurons
Child terms with annotated genes: forebrain neuron fate commitment (2); forebrain neuron development (7); cerebral cortex neuron differentiation (1)
Aspect: biological process
Evidence codes: IMP mutant phenotype

Genes annotated directly (2):
- fezf2 (FEZ family zinc finger 2): acts upstream of or within, IMP PMID:18799544
- lef1 (lymphoid enhancer binding factor 1): acts upstream of or within, IMP PMID:18799544

Further genes annotated to more specific terms (10):
- axin1 (axin 1)
- cars2 (cysteinyl-tRNA synthetase 2, mitochondrial)
- lgr4 (leucine rich repeat containing G protein-coupled receptor 4)
- lhx8b
- ndnf (neuron-derived neurotrophic factor)
- neurog1 (neurogenin 1)
- otpb (orthopedia homeobox b)
- prox1a (prospero homeobox 1a)
- zdhhc16a (zDHHC palmitoyltransferase 16a)
- zgc:110006 (zgc:110006)
